Organism: Homo sapiens
Source: Gene Ontology annotations
Aspect: molecular function
Evidence codes: IBA biological aspect of ancestor; IDA direct assay; IEA electronic annotation; IMP mutant phenotype

Genes annotated directly (1):
- DOT1L: enables, IDA PMID:15851025; IMP PMID:15851025; IEA; IBA

GO term: histone H3K79 methyltransferase activity
Catalysis of the reaction: S-adenosyl-L-methionine + histone H3 L-lysine (position 79) = S-adenosyl-L-homocysteine + histone H3 N6-methyl-L-lysine (position 79). This reaction is the addition of a methyl group to the lysine residue at position 79 of the histone H3 protein.
Identifier: GO:0031151
Synonyms: histone H3K79 methylase activity; histone lysine N-methyltransferase activity (H3-K79 specific); histone methylase activity (H3-K79 specific); histone methyltransferase activity (H3-K79 specific); histone-H3K79 methyltransferase activity
Parent terms: is a protein-lysine N-methyltransferase activity; is a histone H3 methyltransferase activity
Child terms with annotated genes: histone H3K79 trimethyltransferase activity (1)
